ankyrin-B-related cardiac arrhythmia
Homo sapiens, Alliance of Genome Resources disease annotations

A heart disease characterized by a broad spectrum of cardiac arrhythmias including; bradycardia, sinus arrhythmia, delayed conduction/conduction block, idiopathic ventricular fibrillation, and catecholaminergic polymorphic ventricular tachycardia that has material basis in heterozygous mutation in the ANK2 gene on chromosome 4q25-q26.

Identifier: DOID:0111700
Synonyms: ANK2-RELATED DISORDER; ankyrin-B syndrome
Parent terms: is a autosomal dominant disease; is a Cardiac Arrhythmias
Evidence codes: IAGP association of genotype and phenotype; IEA electronic annotation

Associated genes (1):
- ANK2 (ankyrin 2): implicated, IAGP | implicated via orthology, IEA based on Ank2 (Mmu)
